Organism: Drosophila melanogaster
Source: FlyEnrichr library GO Cellular Component 2018
Set type: genes annotated to a Gene Ontology cellular component

Genes (66):
Ir64a, Ir8a, Or10a, Or13a, Or19a, Or19b, Or1a, Or22a, Or22b, Or22c, Or23a, Or24a, Or2a, Or30a, Or33a, Or33b, Or33c, Or35a, Or42a, Or42b, Or43a, Or43b, Or45a, Or45b, Or46a,
Or47a, Or47b, Or49a, Or49b, Or56a, Or59a, Or59b, Or59c, Or63a, Or65a, Or65b, Or65c, Or67a, Or67b, Or67c, Or67d, Or69a, Or71a, Or74a, Or7a, Or82a, Or83a, Or83c, Or85a, Or85b,
Or85c, Or85d, Or85e, Or85f, Or88a, Or92a, Or94a, Or94b, Or98a, Or98b, Or9a, Orco, ppk, ppk26, Shaw, Shawl

Gene set: dendrite membrane (GO:0032590)
